ribosomal large subunit export from nucleus
Arabidopsis thaliana, Gene Ontology annotations

The directed movement of a ribosomal large subunit from the nucleus into the cytoplasm.

Identifier: GO:0000055
Synonyms: ribosomal large subunit export from cell nucleus; ribosomal large subunit export out of nucleus; ribosomal large subunit transport from nucleus to cytoplasm; ribosomal large subunit-nucleus export
Parent terms: is a ribosomal subunit export from nucleus
Aspect: biological process
Evidence codes: IBA biological aspect of ancestor; IEA electronic annotation

Genes annotated directly (3):
- MOS7 (nuclear pore complex protein-like protein): involved in, IEA; IBA
- AT4G31520 (SDA1 family protein): involved in, IEA; IBA
- AT1G13160 (ARM repeat superfamily protein): involved in, IEA

Genes annotated directly: involved in, IBA (8):
- NMD3 (nonsense-mediated mRNA decay NMD3 family protein)
- RAN-1 (RAS-related nuclear protein-1)
- RAN2 (RAS-related GTP-binding nuclear protein 2)
- RAN3 (RAN GTPase 3)
- RAN4 (ras-related nuclear protein 4)
- SAR1
- XPO1A (exportin 1A)
- XPO1B (exportin 1B)
